# bcd (bicoid)

Organism: Drosophila melanogaster
Source: TFLink, small- and large-scale evidence

Targets (292):
CG7156, CG13713, CG11593, sli, pre-mod(mdg4)-AE, hkb, Crk, wech, CG3552, mirr, Ype, pre-mod(mdg4)-AD, ci, tkv-RC, inc, Toll-6, pbl, eIF2Bbeta, dan, Hrd3, Z600, p47, Rme-8, CG7841, RpS3A,
PIG-F, CG12581, pre-mod(mdg4)-C, Psc, mys, PTPMT1, Arl4, tara, Elba2, Imp, Tlk, Dsp1, oc, Asator, Jupiter, CG16815, salm, 18w-RA, jigr1, Pdk1, RpS16, Cadps, Fsn, lola, CG13653-RA,
CG42394, cib, gw, CG34224, SLIRP2, hb, hth, CG9921, Rack1, mgl, CG18549, Rh5, lig, btl, CG32022, sta, tlk-RC, plexA-RB, run, ptc, CG11360, pre-mod(mdg4)-X, CG42388-RF, ph-d, Dp,
CG3437, chic, HmgZ, CG10274, CG4702, fs(1)h, PlexB, mam, RpL28, myo, Dus2, so, mts, CG32016-RC, kn, CG14915, Boot, CG43725, CG34224-RA, CG4294, timeout, RpS27, aru, CG13653, retn,
CG15696, MED23, mRpL41, Ndae1, yki, corto, sim, CG7386, tld, CycG, Fbxl4, ush, caup, Naa30A, pre-mod(mdg4)-E, Ppa, CG43163, CG42775-RA, Kdm4B, nullo, pre-mod(mdg4)-U, gdl, l(2)k09848, pre-mod(mdg4)-W, CG12581-RA,
wdb, CG3358, px-RC, amon, term, CG15480, ck, l(3)neo38, Kr, psq, trn, ktub, cad, Tom, NHP2, RpL37-1, brm, tkv, CG18081, CG42507, pnr, insv, hrg, CG14478, kni,
CG14014, Ugalt, CG34308, exu, D19A, Brd, tkv-RA, Hex-A, SNCF, gce, trn-RA, emc, CG44837, CG11409, Slip1, CG42361-RA, Rpn6, roq, nej, dpy, 14-3-3epsilon, mRpL11, CG5953, galla-1, dp-RC,
Cbl, pyx, dpn, Gpat4, Nup37, Trl, CG33679, Rtf1, MED26, CG17977, sob, px, pre-mod(mdg4)-Y, Moe, ey, RapGAP1, D2hgdh, toy, trbl, CG13217, hry, CG18269-RA, Slh, jbug, CG43184,
pan, gce-RA, CG1662, bun, CG3009, CG18269, CG14427, CG42361, ph-d-RB, fwd, pre-mod(mdg4)-V, CG34352-RA, fd19B, CG8079, CheB38a, CG34231, 4E-T, zen2, CG8929, bnk, ave, CG13427, Mkk4, Sox102F, pre-mod(mdg4)-AB,
Nost, CG34339-RB, CG31998, eIF1, tsg, abd-A, Gmer, PlexA, tll, Vha16-1, CG31998-RA, CG13917, RluA-1, zfh1, CG32782-RC, anne, Dyrk3, ftz, cnc, CG33679-RA, msi, CG7849, msi-RB, RpS4, Zyx,
CycE, Rme-8-RA, sisA, jing, Nin, pnut, f-cup, Rpn1, inv, CG16971, shot, ems, CG4707, CG11050, dve, CG16813, pdm2, RnrS, 18w, oaf, apolpp, CG15533-RA, HtrA2, aru-RA, CG42360,
eve, CaMKII, CG6511, CG14710, sbb, Lon, Arl1, Shc, Ubqn, Atf3, Sin3A, jar, gdl-ORF39, E(spl)m4-BFM, Kpc2, CG15533, CG11018
